Organism: Homo sapiens
Source: CellMarker 2.0
Tissue: Stomach
Condition: Gastric Adenocarcinoma

Marker genes (1):
- CD14 (CD14 molecule): experiment (PMID 34513317)

Cell type: Macrophage, Stomach, Gastric Adenocarcinoma
Cell Ontology: CL:0000235
Papers: Single-cell profiling of infiltrating B cells and tertiary lymphoid structures in the TME of gastric adenocarcinomas. Oncoimmunology 2021 (PMID 34513317)
